# TG(18:3(9Z,12Z,15Z)/20:1(11Z)/22:5(7Z,10Z,13Z,16Z,19Z))

Organism: Homo sapiens
Source: Harmonizome dataset HMDB Metabolites of Enzymes
Set type: metabolite
Association: protein-metabolite associations by manual literature curation
Measurement: association by literature curation

Genes (34):
APOA1 APOA4 APOA5 APOB APOC3 APOE CD36 CEL CES1 CETP CPT1A CPT1B CPT2 DGAT1 DGAT2 LIPA LIPC LIPE LIPF LIPG LPL MGLL MOGAT1 MOGAT2 MOGAT3
MTTP P4HB PLB1 PNLIP PNLIPRP1 PNLIPRP2 PNPLA3 PNPLA4 SLC27A1

Link: http://www.hmdb.ca/metabolites/HMDB55229
